GO term: protein targeting to vacuolar membrane
Species: Saccharomyces cerevisiae S288C
Database: Gene Ontology annotations
Description: The process of directing proteins towards the vacuolar membrane; usually uses signals contained within the protein.
Identifier: GO:0044395
Parent terms: is a protein targeting to membrane; is a protein targeting to vacuole; is a protein localization to vacuolar membrane
Aspect: biological process
Evidence codes: IGI genetic interaction; IMP mutant phenotype

Genes annotated directly (5):
- UBC13 (E2 ubiquitin-conjugating protein UBC13): involved in, IMP PMID:32265276
- CCZ1 (Ccz1p): involved in, IGI with MON1 (has input YPT7) PMID:23979137; IGI with YPT7 (has input YPT7) PMID:23979137; IMP (has input YPT7) PMID:23979137
- MON1 (guanine nucleotide exchange factor MON1): involved in, IGI with CCZ1 PMID:23979137; IGI with YPT7 PMID:23979137; IMP (has input YPT7) PMID:23979137
- MMS2 (E2 ubiquitin-conjugating protein MMS2): involved in, IMP PMID:32265276
- HFL1 (Hfl1p): involved in, IMP (has input ATG8) PMID:34088313
